mre11a
Homo sapiens, Harmonizome dataset GeneRIF Biological Term Annotations

MRE11 meiotic recombination 11 homolog A (S. cerevisiae). This gene encodes a nuclear protein involved in homologous recombination, telomere length maintenance, and DNA double-strand break repair. By itself, the protein has 3' to 5' exonuclease activity and endonuclease activity. The protein forms a complex with the RAD50 homolog; this complex is required for nonhomologous joining of DNA ends and possesses increased single-stranded DNA endonuclease and 3' to 5' exonuclease activities. In conjunction with a DNA ligase, this protein promotes the joining of noncomplementary ends in vitro using short homologies near the ends of the DNA fragments. This gene has a pseudogene on chromosome 3. Alternative splicing of this gene results in two transcript variants encoding different isoforms. [provided by RefSeq, Jul 2008] (NCBI Entrez Gene Database, 4361)

Set type: biological term
Association: gene-biological term associations from literature-supported statements describing functions of genes
Measurement: association by literature curation

Genes (9):
CHTF18, MRE11, NBN, RB1, HUS1, ESCO1, PER2, CDKN2A, GADD45A
